Organism: Mus musculus
Source: miEAA, GO Annotations indirect mature

microRNAs (2):
- mmu-let-7b-5p
- mmu-miR-26a-5p

microRNA set: photoreceptor cell development (GO:0042461)
